# Kariminejad neurodevelopmental syndrome

Organism: Rattus norvegicus
Source: Rat Genome Database disease ontology annotations
Evidence codes: ISO sequence orthology

An autosomal recessive intellectual developmental disorder characterized by global developmental delay with delayed walking by a few years, speech delay, and impaired intellectual development that has material basis in homozygous mutation in the RBSN gene on chromosome 3p25.

Genes annotated directly (1):
- Rbsn (rabenosyn, RAB effector): ISO from ClinVar; ISO from OMIM

Identifier: DOID:0061158
Synonyms: KAREVS; KARIMINEJAD-REVERSADE NEURODEVELOPMENTAL SYNDROME
Parent terms: is a autosomal recessive intellectual developmental disorder
